LRRK2 (leucine rich repeat kinase 2)
Homo sapiens, KEA3, BioGRID 2021 library

Content: binding partners from BioGRID

Interacting proteins (478):
AARS1, ABCB7, ABLIM1, ACAT2, ACTA2, ACTB, ACTBL2, ACTG1, ACTG2, ACTR2, ACTR3, ADRM1, AFF4, AGO1, AGO2, AHCYL1, AHDC1, AHNAK, AK2, AKAP8, AKR1B1, AKT1, ALDH9A1, ALDOA, ANKS4B,
ANP32B, APEX2, APP, APRT, ARFGAP1, ARHGDIA, ARHGEF7, ARK2N, ARL8B, ARPC1B, ARPC2, ARPC4, ARPC5, ATP2A2, ATP5MG, ATRX, AURKB, BAG1, BAG2, BAG3, BAG5, BAX, BICD2, BPNT1, BRCA2,
BYSL, BZW1, C1orf87, C1QBP, CA2, CACYBP, CALM1, CALM2, CALM3, CALR, CAMK1D, CANX, CAP1, CAPZA1, CAPZA2, CAPZB, CASP8, CBLB, CBX3, CCDC43, CCT8, CDC37, CDC42, CDC42EP3, CDK5,
CDKL3, CDKN2A, CETN3, CFAP20, CFL1, CHD1L, CHGB, CIT, CKB, CLIC1, CLTC, CNBP, COASY, COIL, COPB2, CRKL, CRMP1, CSE1L, CSK, CSTB, CUEDC1, CXCL11, CYCS, CYREN, DAD1,
DAPK1, DBF4B, DBN1, DDB1, DDIT4, DEK, DFFA, DHX30, DIDO1, DNAJA1, DNAJB6, DNAJB8, DNM1, DNM1L, DPH5, DUX3, DVL1, DVL2, DVL3, DYNC1H1, DYRK2, E2F4, ECHS1, EEF1A1, EEF1D,
EFHD2, EIF1AX, EIF4EBP1, EIF5, EIF5A, ENAH, ENKUR, ENO1, EPRS1, ERLIN1, ERP29, ESD, ESRRG, FADD, FAM184A, FAM47B, FAM90A1, FANCM, FCHSD1, FKBP4, FUBP1, GAK, GLA, GLOD4, GNA12,
GNA13, GNAI2, GNAI3, GNPDA1, GOLGA2, GRPEL1, GSTO1, GSTP1, GTSF1, H1-3, H3-3A, H3C1, HARS1, HDAC6, HDGFL2, HERC2, HIF1A, HMMR, HNRNPAB, HPRT1, HROB, HSD17B10, HSP90AA1, HSP90AB1, HSP90B1,
HSPA1A, HSPA1B, HSPA4, HSPA5, HSPA8, HSPA9, HSPB1, HSPD1, HSPH1, HTATSF1, HYOU1, IDI1, IQGAP1, ITCH, ITGB3BP, JHY, KCTD12, KCTD18, KDM4D, KLC2, KRT23, L3MBTL3, LARP4, LARP7, LATS1,
LGALS8, LIMA1, LINC01139, LMNB1, LRP6, LRRC59, LRRK1, LRRK2, MAGT1, MAP1B, MAP2K3, MAP2K4, MAP2K6, MAP2K7, MAP4, MAP4K4, MAPK1, MAPRE1, MAPT, MARK1, MATK, MBP, MCMBP, MDH1, MDH2,
MDN1, MFN1, MFN2, MIF, MLLT3, MPC2, MPRIP, MPST, MRGBP, MRPL11, MRPL19, MRPL2, MRPL28, MRPL39, MSN, MT-ATP6, MTA1, MYDGF, MYH14, MYL12B, MYL6, MYL9, MYO1B, MYO1C, MYO1D,
MYO1F, NACA, NASP, NCBP3, NDUFAF3, NDUFAF7, NEK1, NEK4, NEURL4, NFATC2, NME1, NME1-NME2, NRON, NSL1, NTPCR, NUCLEOLIN, NUDC, OLA1, OPA1, P4HB, PA2G4, PADI4, PAFAH1B2, PAK6, PARK7,
PCBP2, PCMT1, PCNP, PDCL, PDIA3, PDIA4, PEBP1, PGAM1, PHF20L1, PHPT1, PIK3CB, PIK3R1, PIN1, PITPNB, PLEC, PLK1, PLS3, POLR2M, POP1, POU5F1, PPA1, PPA2, PPIB, PPIF, PPIL1,
PPP1R12A, PPP1R8, PPP2CA, PPP2R1A, PRDX1, PRDX2, PRDX3, PRDX4, PRKCZ, PRKDC, PRKN, PRRC2C, PSMA1, PSMA3, PSMA6, PSMA7, PSMB1, PSMB2, PSMB3, PSMB5, PSMB6, PSMD11, PSMD4, PSMD6, PSMD8,
PSME3, PSME3IP1, PTP4A1, PTPN23, PTRH2, PUF60, RAB10, RAB11A, RAB11B, RAB11FIP2, RAB1B, RAB21, RAB29, RAB5A, RAB5B, RAB7A, RAC1, RAD51AP1, RAI14, RALYL, RANBP1, RAPGEF4, RASL11B, RBIS, RHBDD1,
RHOA, RIF1, RIPK1, RIPK2, RIT1, RPA1, RPA3, RPAP3, RPL23, RPL35, RPLP2, RPS10, RPS15, RPS19, RPS21, RPS28, RPS6KB2, RPS8, RPSA, RRM1, RUVBL2, SAE1, SCEL, SCFD1, SERF1A,
SF1, SF3A1, SFN, SH3GL1, SH3GL2, SH3GL3, SKA3, SLIRP, SMARCA5, SMTNL2, SNCA, SNRNP40, SNRPB, SNX3, SPATS2, SQSTM1, SRP14, SRP9, SRPK1, SRRM1, SRSF2, SSB, STAC, STIP1, STK24,
STK25, STK3, STK40, STN1, STRAP, STRBP, STUB1, SUB1, SUCLG2, SUMO2, SUPT4H1, SYNJ1, TAGLN2, TAOK3, TARS1, TAS2R60, TBC1D22B, TBCB, TCEA2, TCP10L, TGIF2LX, TGOLN2, TIMM13, TK1, TKT,
TMEM33, TMOD3, TMX1, TNPO1, TOMM70, TP53, TPI1, TPM1, TPM2, TPM3, TPR, TPT1, TRADD, TRAF2, TSN, TTC27, TTLL1, TUBA1A, TUBA1C, TUBB, TXNDC17, U2SURP, UBE2N, UBXN10, UCHL1,
UFD1, UGGT1, UQCR10, UQCRB, UQCRFS1, USP15, USP39, VASH2, VDAC1, VDAC2, VGLL4, VIM, VN1R1, WSB1, WT1-AS, XIRP2, YBX1, YTHDF3, YWHAB, YWHAE, YWHAG, YWHAH, YWHAQ, YWHAZ, ZAP70,
ZFAND5, ZMYM5, ZRANB2
